Organism: Homo sapiens
Source: miEAA, miRTarBase mature

microRNAs (3):
hsa-miR-10a-5p hsa-miR-155-5p hsa-miR-92a-3p

microRNA set: RNF123
